Organism: Homo sapiens
Source: Enrichr library ARCHS4 TFs Coexp
Set type: genes whose expression correlates most with the named gene across public RNA-seq samples
Resource: http://amp.pharm.mssm.edu/archs4

Genes (299):
AAK1, AC000078.5, ACIN1, ADD1, AGO2, AGPAT3, AGRN, AKT1, AKT2, AL589743.1, AMBRA1, ANAPC2, ANKLE2, ANKRD11, ANKRD52, AP000347.2, APP, ARHGAP35, ARHGEF12, ARID1A, ASH1L, ASXL1, ATN1, ATP8B2, ATP9A,
ATXN2L, BCL9L, BLTP2, BRD1, BRD2, BRF1, CABIN1, CAD, CAPN15, CASTOR2, CCDC85C, CDC42BPB, CDK12, CDK16, CELSR2, CENPB, CEP170B, CEP250, CHD3, CHD8, CHST3, CIC, CICP14, CLIP2, CLUH,
CREBBP, CSNK1E, CUL9, DDX17, DDX39B, DGKD, DIDO1, DIP2A, DLG5, DNAJC5, DNM2, DOT1L, DVL1, DYNC1H1, EEF2, EEF2K, EIF4G1, ELK4, EMC1, EP300, EP400, EPN1, EPPK1, ERF, ESYT2,
EXOC7, FAM168A, FAM168B, FAM241A, FARP1, FAT1, FBRS, FBRSL1, FBXL19, FLNA, FOXK2, FOXP4, FZR1, GAK, GATAD2A, GATAD2B, GBF1, GCN1, GIGYF1, GOLGA3, GTF2I, GTF3C1, HCFC1, HDAC4, HDLBP,
HECTD4, HERC1, HERC2, HIPK2, HNRNPUL1, HTT, HUWE1, INCENP, INPPL1, INTS1, INTS3, ITPKB, ITPR3, JADE2, JRK, KAT6A, KDM2A, KDM4B, KDM5C, KHSRP, KIF1B, KMT2A, KMT2B, KMT2D, LAMA5,
LARP1, LENG8, LIMD1, LLGL1, LLNLF-173C4.1, LMTK2, LRP5, LTBP3, MACF1, MAFK, MAN2C1, MAPK8IP3, MAVS, MCM3AP, MECP2, MED12, MEF2D, MEGF8, MICAL3, MICALL1, MINK1, MLLT6, MLXIP, MNT, MORC4,
MPRIP, MROH1, MTA1, MTCL2, MUC16, MYBBP1A, MYH9, NACC2, NCOR2, NEURL4, NFAT5, NFIC, NFIX, NOTCH1, NOTCH2, NPLOC4, NR2C2, NSD1, NSD2, NUMA1, NUP210, PACS1, PACS2, PCNT, PCNX1,
PCNX3, PCSK7, PDXK, PEX26, PFKL, PGPEP1, PHF2, PI4KA, PIEZO1, PITPNM2, PKD1, PKD1P1, PKD1P6, PLCG1, PLEC, PLEKHM1P1, PLXNA1, PLXNB2, POLE, POLR1A, POLR2A, POLR2J3, POM121, POM121C, PPP1R37,
PPP1R9B, PPP6R1, PRKDC, PRPF8, PRR12, PRRC2A, PRRC2B, PTPRS, PURB, RABL6, RAI1, RBM33, RERE, REXO1, RLIM, RNF169, RP11-1212A22.1, RP11-274B21.12, RP11-958N24.1, RP3-522J7.5, RPTOR, RREB1, RTEL1-TNFRSF6B, SAMD4B, SBF1,
SCAF1, SCRIB, SCRN1, SDK1, SEC16A, SEPTIN9, SETD1A, SETD1B, SF1, SFT2D2, SIK2, SIN3B, SIPA1L3, SKI, SLC7A1, SMARCC2, SMG1, SNRNP200, SNRNP70, SOCS7, SPEN, SPTAN1, SPTBN1, SPTBN2, SRCAP,
SREBF2, SRRM2, STRN4, SUPT6H, SYMPK, SYNGAP1, SZT2, TANC1, TAOK2, TBC1D10B, TBC1D9B, TCF20, TMEM63A, TMEM65, TNPO2, TRAPPC10, TRIM56, TRIO, TRRAP, TSC2, TUBGCP6, TYRO3P, U2AF2, UBR4, UGGT1,
UPF1, URB1, USP19, USP36, VEGFA, VPS13D, WASH5P, WDR90, WNK1, WNK2, YEATS2, YLPM1, ZC3H7B, ZFHX3, ZFYVE26, ZMIZ2, ZNF316, ZNF469, ZNF512B, ZNF592, ZNF609, ZNF646, ZNF865, ZZEF1

Set: FOXK1 human tf ARCHS4 coexpression
